microRNA set: cytokine activity
Species: Mus musculus
Database: miEAA, miRPathDB GO Molecular function mature

microRNAs (2):
- mmu-miR-133a-3p
- mmu-miR-133b-3p
